# perinuclear endoplasmic reticulum membrane

Organism: Mus musculus
Source: Gene Ontology annotations
Aspect: cellular component
Evidence codes: IDA direct assay; IEA electronic annotation; ISO sequence orthology; ISS sequence or structural similarity

The membrane of the perinuclear endoplasmic reticulum, which is the portion of endoplasmic reticulum, the intracellular network of tubules and cisternae, that occurs near the nucleus.

Genes annotated directly (3):
- Dgat2 (diacylglycerol O-acyltransferase 2): located in, ISS; IEA; ISO
- Mogat2 (monoacylglycerol O-acyltransferase 2): located in, ISS; IEA; ISO
- Pik3r1 (phosphoinositide-3-kinase regulatory subunit 1): located in, IDA PMID:25217619

Identifier: GO:1990578
Synonyms: perinuclear ER membrane
Parent terms: is a organelle membrane; part of endoplasmic reticulum membrane; part of perinuclear endoplasmic reticulum
